Organism: Homo sapiens
Source: miEAA, NPInter mature

microRNAs (2):
- hsa-miR-190b-5p
- hsa-miR-190a-5p

microRNA set: NONHSAG052679
